Organism: Saccharomyces cerevisiae
Source: YeastEnrichr library GO Biological Process 2018
Set type: genes annotated to a Gene Ontology biological process

Genes (43):
TAF14, ARP4, SAS3, HIF1, SAS2, ACS1, TRA1, HFI1, EAF7, NTO1, EAF3, TAF9, ESA1, RTT109, SPT20, SPT7, AHC2, SPT8, EPL1, NAT4, YNG2, YNG1, AHC1, ACS2, TAF12,
HAT2, SPT3, SWC4, RVB1, TAF10, SPT10, SGF73, NGG1, HAT1, TAF6, ARD1, RVB2, ACT1, ASF1, TAF5, EAF6, ECO1, GCN5

Set: internal peptidyl-lysine acetylation (GO:0018393)
